Albright's hereditary osteodystrophy
Homo sapiens, Enrichr library Rare Diseases AutoRIF ARCHS4 Predictions

Set type: genes associated with a disease
Resource: https://amp.pharm.mssm.edu/geneshot/

Genes (200):
ABCB4, ACADVL, ACAP3, ACSM5, ACVR1B, ADH1A, ADH6, AGT, AGXT, ALB, ALDH2, ALDH4A1, AMBP, AMDHD1, ANG, APOA5, APOC4-APOC2, APOH, APP, ARFGAP1, ARHGAP35, ARHGEF10L, ARHGEF11, ARHGEF17, ASGR2,
ATN1, ATP2A2, ATRN, BCL2L2, BOK, C1R, C1S, C2orf72, C3, C4A, C4B, C4BPA, C8A, C8B, CAMSAP3, CAMTA2, CD81, CDC42BPB, CDC42EP1, CEP170B, CFB, CHPF, CHRD, CIC, CLPTM1,
CLSTN3, CMTM4, CNOT12, COL18A1, CPB2, CTIF, CTNND1, CYP2C8, CYP2C9, CYP4A11, DAB2IP, DAG1, DNAJB2, DPYS, DVL3, EPAS1, EPB41L1, EPHX1, ERF, F11, F7, F9, FGA, FGB, FGL1,
FTCD, GAA, GBF1, GJB1, GPR107, GRINA, H6PD, HDLBP, HECTD4, HGD, HGFAC, HPN, HPR, HPX, HS6ST1, INF2, ITIH1, ITIH3, ITIH4, KIAA1671, KIF1C, KIFC3, KNG1, LAMB2, LDHD,
LRP1, LRP5, LSS, LTBP3, MAOB, MAP4, MAPK8IP3, MAT1A, MBL2, MEGF8, MGRN1, MICAL3, MINK1, MLXIPL, MPRIP, MST1, MTCL2, MTND4P20, MTSS2, NCKAP5L, NCOR2, NDST1, NFE2L1, NFIC, NPIPA1,
NRBP2, NUCB1, OBSL1, ORM1, ORM2, PAH, PC, PCSK6, PCYT2, PHLDB1, PIP5K1C, PKD1, PLEKHM2, PLG, PLXNB1, PLXNB2, POR, PPP1R12C, PPP6R2, PROC, PRODH2, PRRC2B, PTPN23, PTPRM, RAB5B,
RAP1GAP, RERE, RP11-958N24.1, RP5-966M1.6, RRBP1, RUSF1, SBF1, SCAF1, SEC16B, SERPIND1, SERPINF1, SERPINF2, SGSM2, SH3PXD2A, SHC2, SIK2, SIN3B, SKI, SLC12A4, SLC22A1, SLC22A23, SLC2A2, SLC38A3, SLC66A2, SNX33,
SORBS3, SPTAN1, SPTBN1, SREBF2, TAOK2, TBC1D9B, TEF, TF, TMEM63B, TMT1A, TNRC18, TNS2, TNS3, TOM1L2, TP53INP2, TSC2, TSPAN9, UGT2B10, UGT2B7, ZBTB47, ZC3H7B, ZCCHC14, ZHX3, ZNF358, ZSWIM8
